# KALS-1

Organism: Homo sapiens
Source: Harmonizome dataset COSMIC Cell Line Gene CNV Profiles
Set type: cell line
Association: gene-cell line associations by copy number variation of gene across cell lines
Measurement: copy number variation by microarray

Low copy number (9):
TTC28 RBX1 XPNPEP3 MIR1281 EP300 GSTTP2 LOC391322 GSTT1 BTNL3
